Organism: Homo sapiens
Source: miEAA, GO Annotations indirect mature

microRNAs (21):
hsa-miR-1249-5p, hsa-miR-1321, hsa-miR-149-3p, hsa-miR-26b-5p, hsa-miR-4433b-3p, hsa-miR-4510, hsa-miR-4728-5p, hsa-miR-4739, hsa-miR-4756-5p, hsa-miR-488-3p, hsa-miR-5681a, hsa-miR-6127, hsa-miR-6129, hsa-miR-6130, hsa-miR-6133, hsa-miR-6730-5p, hsa-miR-6785-5p, hsa-miR-6797-5p, hsa-miR-6883-5p, hsa-miR-7106-5p, hsa-miR-766-5p

microRNA set: membrane repolarization during bundle of His cell action potential (GO:0086050)
